# Nephroblastomatosis

Organism: Homo sapiens
Source: Human Phenotype Ontology gene annotations

Presence of persistent islands of renal blastema in the postnatal kidney. Nephroblastomatosis represents a complex abnormality of nephrogenesis and has been defined as the persistence of metanephricblastema into infancy and childhood.

Genes with this phenotype in their diseases (2):
- BMPER (BMP binding endothelial regulator): diaphanospondylodysostosis (OMIM:608022)
- DIS3L2 (DIS3 like 3'-5' exoribonuclease 2): Perlman syndrome (OMIM:267000)

Identifier: HP:0008643
Parent terms: is a Embryonal renal neoplasm
